Disease: aortic atherosclerosis
Species: Homo sapiens
Database: Rat Genome Database disease ontology annotations
Description: An atherosclerosis of the aorta.
Identifier: DOID:10230
Synonyms: atherosclerosis of aorta
Parent terms: is a atherosclerosis; is a aortic disease
Evidence codes: IDA direct assay; IEP expression pattern; ISO sequence orthology

Genes annotated directly (14):
- ABCA1 (ATP binding cassette subfamily A member 1): IEP PMID:33035679
- APOE (apolipoprotein E): ISO PMID:29459263
- CAPN1 (calpain 1): ISO PMID:23006733
- EDN1 (endothelin 1): exacerbates, IDA PMID:32533834
- ICAM1 (intercellular adhesion molecule 1): treatment, ISO PMID:32397494
- IL33 (interleukin 33): IEP PMID:31043075
- LDLR (low density lipoprotein receptor): ISO PMID:29459263
- MIR223 (microRNA 223): ISO PMID:26065992
- MYOCD (myocardin): IEP PMID:33035679 | exacerbates, ISO PMID:33035679
- NOX1 (NADPH oxidase 1): ameliorates, ISO PMID:32533834
- PPBP (pro-platelet basic protein): IEP PMID:17045893
- SELE (selectin E): treatment, ISO PMID:32397494
- SOAT1 (sterol O-acyltransferase 1): ameliorates, ISO PMID:30282838
- VCAM1 (vascular cell adhesion molecule 1): treatment, ISO PMID:32397494
